# CC-3240

Organism: Homo sapiens
Source: Probes & Drugs

Targets (5):
- ELOC (elongin C): biochemical pActivity 6.89
- CAMKK1 (calcium/calmodulin dependent protein kinase kinase 1): biochemical pActivity 7.03
- CAMKK2 (calcium/calmodulin dependent protein kinase kinase 2): cellular pActivity 6.85
- VHL (von Hippel-Lindau tumor suppressor): biochemical pActivity 6.89
- ELOB (elongin B): biochemical pActivity 6.89
